Disease: medium chain acyl-CoA dehydrogenase deficiency
Species: Homo sapiens
Database: Alliance of Genome Resources disease annotations
Description: A lipid metabolism disorder that is characterized by a deficiency of the enzyme medium chain acyl-CoA dehydrogenase that results in the inability to convert medium chain fatty acids to energy, particularly during fasting.
Identifier: DOID:0080153
Synonyms: ACADMD; ACADM deficiency; Carnitine Deficiency Secondary To Medium-Chain Acyl-Coa Dehydrogenase Deficiency; deficiency of medium-chain acyl-coa dehydrogenase; MCAD; MCAD deficiency
Parent terms: is a lipid metabolism disorder
Evidence codes: IAGP association of genotype and phenotype; IEA electronic annotation

Associated genes (1):
- ACADM (acyl-CoA dehydrogenase medium chain): implicated, IAGP | implicated via orthology, IEA based on Acadm (Mmu), Mcad (Dme)
